abnormality of the breast
Homo sapiens, Harmonizome dataset GWASdb SNP-Phenotype Associations

An abnormality of the breast. (Human Phenotype Ontology, HP_0000769)

Link: http://jjwanglab.org/gwasdb/gwasdb2/gwasdb2/go_trait/HP:0000769
Set type: phenotype
Association: gene-phenotype associations by manual GWAS curation
Measurement: genetic association by data aggregation from genome-wide association and other genetic association studies

Genes (504):
FGFR2, SLC4A7, EMBP1, ZMIZ1, CCDC170, TOX3, RAD51B, MRTFA, ZNF365, CDYL2, ADAM29, DIRC3, ELL, EBF1, MLLT10, FTO, ERBB4, STXBP4, PAX9, BABAM1, SNX17, ITPR1, MDM4, FHIT, TERT,
DAB1, LMOD1, ANKLE1, DDX47, ABHD8, CADPS, LSP1, GCKR, OSBPL6, DCLK1, CDON, GNAS, KAT6B, DOCK4, PRAG1, ELMO1, ARHGEF5, ANXA13, LRIG1, PEX14, LINC00330, CCDC88C, CALD1, RAP1GAP, NKAIN2,
VIPR2, USP13, SULF1, NPR2, CAGE1, USHBP1, NCKAP1L, MAGI1, AFAP1, NR2F6, SNTG1, UNC5C, CREB3L2, CACNB4, PLA2G4D, SYNPR, EMID1, CA9, MSH3, LIG1, ZNF577, SNED1, RALY, LGR6, TGFBR2,
DCLRE1B, TCF7L2, PDE4D, CHST9, CDKN2B-AS1, RNF146, STAM2, TET2, FMN1, ADCY2, BRCA2, OLA1, LRMDA, COL1A1, SIAH2, DDA1, ANO8, GRIK1, GNA12, TMEM132C, ARHGAP10, FGD5, TNIP3, PCDH15, LINC00536,
DCT, GRID2, MCM3AP, PLVAP, GRID1, EHD3, CYP19A1, CLINT1, MYO9B, CDH13, PLXNC1, BCL9, PTPRD, SLX4, TNNT3, PLA2G4F, CLDN11, SHROOM4, BNC2, CEP83, PLA2G4E, ALOX5AP, CAMKMT, PLCB1, RFX8,
PRKACB, DSCAM, PDE11A, SGCD, ROBO1, MCM8, NRG1, GRXCR1, GTPBP3, ATE1, ME3, ZNF462, ABCC4, CTH, PLEKHA8, WASF2, ESR1, SOX6, CACNA2D3, CFTR, PIEZO2, ZNF607, SHISA9, ADGRL2, FHOD3,
GRM7, ADAMTS16, PLCG2, INVS, NXPH1, PBX1, GJA3, CALCR, CD80, SLC45A1, MALRD1, PRSS55, ATP8B1, SLC51A, USP10, FARP1, FBN1, LOC100506172, APBA2, PDE1B, CLPB, KAT2B, PRPF18, SMARCAD1, SLC44A5,
SH2D4B, ZFAND4, NWD2, LINC00189, CNTNAP2, NTN1, BCAS3, SYT6, LPP, RELN, DCC, SMAD6, HCN1, ABCC1, KLHL32, APP, PTPRJ, CPS1, TRAPPC9, PSORS1C2, CACNA1C, ADCY10, SLC25A21, OGFRL1, FRMD8,
DIAPH3, GNG12, PCSK6, IQSEC3, DGKB, PPP2R2B, ITPR2, FRMD5, NLGN1, DPP8, MAP3K21, SUPT3H, MAN1B1, RYR2, MDGA2, GALNT1, SPMIP2, SHLD1, ARFGEF1, MAP2, NR3C2, AIG1, EGFR, SHROOM3, LOC146513,
SYT17, ZMYND15, TTYH1, CWC15, LOC100507195, LOC100130458, BTNL2, PRKAG2, PRR16, CTNNA2, LINC00578, TMEFF2, FYN, ALKBH6, PCDH9, TPK1, CYP2C8, NRXN3, ADAMTSL3, PXDNL, ZNF385D, GALNT18, RBFOX1, CHD9, ANKFN1,
DDX60L, CHST11, BMPR1B, DOCK1, NLRP9, CLIP3, RHOBTB3, SRGAP1, USP45, PAX2, SCARB1, CACNA1E, SLX9, DEUP1, AOX2P, KCNJ3, CADM1, SLC9C2, RPS6KA2, SDHAF3, GRIN2B, LPA, LHPP, FGF12, NRG3,
ALPK3, PRDM5, PTPRO, PAQR5, GPA33, PPM1E, ADARB2, AIFM2, SP100, KIF26B, GTSF1, RNF168, FAM13A, FRMD4A, LINC00540, ARMC8, MEMO1, SOX5, DPH6, CIDEA, NFIA, FOXP1, MRPL23, ARHGEF10, POLR1A,
COL13A1, TFEC, FBLN1, LDB2, NGEF, ESRRG, C6orf89, SRD5A3, SEZ6L, EIF3E, ASS1, PPA2, SYK, MICAL2, NCOR2, TBC1D22A, LIMCH1, KIAA1217, KIF13B, DOP1A, MLPH, RIN3, GBA3, MACROD1, OR8A1,
DLG2, USP6NL, PRKN, GNAI1, NUDT3, PITPNM3, FAM178B, DOCK5, CDH23, LOC100505776, DGKI, TMEM222, DMD, CEP128, HS3ST4, GARIN1B, UMODL1, LOC339862, ABCC11, SERPINB11, AKNAD1, SORCS1, SCHIP1, CADM2, FAM107B,
KIAA1958, PKHD1, BTNL8, GABRB1, CDH12, AADACL3, LIN28B, WHRN, ARID1A, NTM, LAMA2, SBF2, ATP6V1E1, ASTN2, KCNB1, IQCJ, GLIS3, MAD1L1, ASPA, ELOVL6, LUZP2, UBE2W, TMEM132D, LOC728755, INSC,
LOXHD1, MARCHF1, MTHFR, SLIT3, MROH2A, RAI1, MTUS1, ADGRB3, SASH1, ONECUT2, LYN, TRMT9B, ANKS1B, NKAIN3, DCAF4, MACROD2, TMEM165, FAM163A, CCDC174, GALNTL6, SCUBE1, MICOS10-NBL1, CLOCK, TOX, SEMA3E,
ARHGAP15, KIF16B, SLC9A9, FAM111B, ITGB2, SAMD3, CNTN5, CFAP61, SNCA, SLC8A1, ICAM5, OSBPL1A, LRP5L, ABCC5, SPTBN1, SLIT1, CD38, FRMD6, CFAP299, KMO, IRAK3, MAN2B2, LINC01621, PADI3, ATXN1,
SGK1, CSPP1, SCN3A, FGF6, CTIF, ENTREP2, PELP1, THADA, PARD3B, SNAP25, CLIC5, NUP160, FAT4, PDZRN3, ERC2, TMEM132B, IFI27L1, RPH3AL, DPF3, THSD4, ZFAT, KL, CLEC16A, FGF10, NPHS2,
EEFSEC, NTSR1, KIF2B, PTCD3, ABAT, UHRF1, VWA3B, PDCL2, SPOCK1, AGMO, TMEM175, NPAS3, SDK1, CHD2, PGCKA1, PODXL, BORCS6, APAF1, IKBIP, SEC31B, SCARB2, LRRC4C, KALRN, TCP11, FGD4,
ABCA8, GRIN3A, ZFYVE1, SLC2A5, TCF3, MMP16, CPM, CACHD1, CSMD1, GPAT3, TMEM167A, PCAT1, TLL1, FLYWCH1, NBEA, HS6ST3, RBFOX3, PLA2R1, RMST, OPRD1, LRP1B, TBX19, PPARA, NDUFA10, KLF7,
SRGAP3, WWOX, FRYL, RETREG1
